Organism: Mus musculus
Source: MSigDB 2026.2.Mm, Mammalian Phenotype Ontology

Members (153):
Cnga3, Pgap1, Kifbp, Tdo2, Trp53bp2, Cdk5rap2, Olfm1, Kirrel3, Tbx6, Tbr1, Ccdc88a, Gng8, Gm2a, Ttc21b, Zg16, Id2, Phgdh, Npy1r, Prnp, Psph, Arx, Klf7, Ptprs, Ndst1, Matcap1,
Dscam, Map1b, Nek1, Or51e2, Dlx5, Adh7, Pax6, Foxj1, Rpl38, Kirrel2, Pou3f1, Hesx1, Sall1, Rtp1, Dhx35, Ebf2, Gucy2d, Npy2r, Adcy3, Dcx, H13, Sh2d3c, Kat6b, Lhx2, Pink1,
Zeb1, Sox1, Cnga2, Hydin, Htt, Ranbp1, Tubb2b, Lrp8, Shank3, Egfr, Sox11, Atp1a2, Prokr2, Olig1, Prok2, Svbp, Top2b, Igf1, Ebf3, Fyn, Rora, Map3k12, Cdk5, Dlx2, Plxnb2,
Nr2e1, Pten, Olig3, Casp3, Ncam1, Fezf1, Emx2, Cckar, Trpc2, Tfap2e, Fgf8, Crtac1, Or10a4, Agtpbp1, Or8a1b, Rpgrip1l, Arb2a, Foxg1, Pafah1b1, Robo1, Dab1, Cit, Ski, Reln, Vax1,
Efna2, B9d2, Trio, Wdfy3, Ccdc39, Csk, Hcn4, Nmnat2, Zfp423, Morc2a, Omp, Lrp2, Chd7, Mvp, Or55b10, Otx2, Tshz1, Traf6, Zic2, Apc2, Cul3, Setd5, Mecp2, Ctnnb1, Sox10,
Npc1, Chtop, Rala, Robo2, Tlcd3b, Pdzd8, Vac14, Wdr11, Cdk5r1, Sh3pxd2a, Naglu, Bbs5, Chmp1a, Sema7a, Zfp503, Ncam2, Sema3a, Nosip, Clp1, Dmrta2, Gli3, Shh, Ncoa6, Vmn1r49, Agtr2,
Ndufs4, Kif14, Atp11a

Gene set: MP_ABNORMAL_OLFACTORY_LOBE_MORPHOLOGY
any structural anomaly in the lobe in the anterior part of each cerebral hemisphere that is responsible for olfactory functions
Exact source: MP:0009944
